Organism: Danio rerio
Source: Alliance of Genome Resources disease annotations
Evidence codes: IEA electronic annotation

Associated genes (1):
- sel1l (SEL1L adaptor subunit of SYVN1 ubiquitin ligase): implicated via orthology, IEA based on SEL1L (Hsa)

Disease: neurodevelopmental disorder with hypotonia, poor growth, dysmorphic facies, and agammaglobulinemia
A syndrome characterized by early infantile onset of hypotonia, feeding difficulties, poor overall growth, dysmorphic facies, profound developmental delay, and recurrent upper and lower respiratory infections associated with agammaglobulinemia that has material basis in homozygous mutation in the SEL1L gene on chromosome 14q31.
Identifier: DOID:0070812
Synonyms: NEDHGFA
Parent terms: is a autosomal recessive disease; is a agammaglobulinemia; is a Facies; is a Neurodevelopmental Disorders; is a Muscle Hypotonia
